GOBP_POSITIVE_REGULATION_OF_PROTEIN_ACETYLATION
Homo sapiens, MSigDB 2026.2.Hs, GO biological process

positive regulation of protein acetylation

Exact source: GO:1901985

Members (5):
- DIP2A (DIP2 acetate--CoA ligase A)
- DIP2B (DIP2 acetate--CoA ligase B (putative))
- CEP295 (centrosomal protein 295)
- XBP1 (X-box binding protein 1)
- BMAL1 (basic helix-loop-helix ARNT like 1)
